Compound: RADAFAXINE
Species: Homo sapiens
Database: Probes & Drugs

Targets (11):
- CHRNB4 (cholinergic receptor nicotinic beta 4 subunit): cellular pActivity 4.46
- CHRNA4 (cholinergic receptor nicotinic alpha 4 subunit): cellular pActivity 4.46
- CHRNB2 (cholinergic receptor nicotinic beta 2 subunit): cellular pActivity 4.61
- CHRNB1 (cholinergic receptor nicotinic beta 1 subunit): cellular pActivity 5.12
- SLC6A2 (solute carrier family 6 member 2): inhibitor; cellular pActivity 6.0
- CHRNA1 (cholinergic receptor nicotinic alpha 1 subunit): cellular pActivity 5.12
- SLC6A3 (solute carrier family 6 member 3): inhibitor; cellular pActivity 6.66
- CHRNG (cholinergic receptor nicotinic gamma subunit): cellular pActivity 5.12
- CHRNA3 (cholinergic receptor nicotinic alpha 3 subunit): cellular pActivity 5.34
- CHRND (cholinergic receptor nicotinic delta subunit): cellular pActivity 5.12
- SLC6A4 (solute carrier family 6 member 4): cellular pActivity 6.41
